Organism: Mus musculus
Source: miEAA, GO Annotations indirect mature

microRNAs (32):
mmu-miR-466e-5p, mmu-miR-146a-5p, mmu-miR-216a-5p, mmu-miR-297b-5p, mmu-miR-494-3p, mmu-miR-466k, mmu-miR-204-5p, mmu-miR-466l-5p, mmu-miR-343, mmu-miR-208a-5p, mmu-miR-125b-1-3p, mmu-miR-511-3p, mmu-miR-1187, mmu-miR-297a-5p, mmu-miR-211-5p, mmu-miR-3095-5p, mmu-miR-3472, mmu-miR-301b-3p, mmu-miR-466d-5p, mmu-miR-19b-3p, mmu-miR-369-3p, mmu-miR-374b-5p, mmu-miR-466i-5p, mmu-miR-1198-5p, mmu-miR-377-3p,
mmu-miR-298-5p, mmu-miR-675-3p, mmu-miR-297c-5p, mmu-miR-697, mmu-miR-129-5p, mmu-miR-466a-5p, mmu-miR-466p-5p

microRNA set: mammary gland branching involved in pregnancy (GO:0060745)
